Gene list: basal plate of p2
Species: Mus musculus (genes given as human orthologs)
Database: Harmonizome dataset Allen Brain Atlas Adult Mouse Brain Tissue Gene Expression Profiles
Set type: tissue
Association: gene-tissue associations by differential expression of gene across tissues
Measurement: gene expression by in situ hybridization

High expression (82):
- ADGB (androglobin)
- SLC10A1 (solute carrier family 10 member 1)
- CFTR (CF transmembrane conductance regulator)
- LIX1 (limb and CNS expressed 1)
- ARHGAP29 (Rho GTPase activating protein 29)
- ITGAE (integrin subunit alpha E)
- ZNF43 (zinc finger protein 43)
- IL9R (interleukin 9 receptor)
- ZYG11A (zyg-11 family member A, cell cycle regulator)
- MAP3K21 (mitogen-activated protein kinase kinase kinase 21)
- CES5A (carboxylesterase 5A)
- FAM161A (FAM161 centrosomal protein A)
- MAGEH1 (MAGE family member H1)
- OR51B6 (olfactory receptor family 51 subfamily B member 6)
- LYZL4 (lysozyme like 4)
- NTSR1 (neurotensin receptor 1)
- CHRNB3 (cholinergic receptor nicotinic beta 3 subunit)
- GUCY2C (guanylate cyclase 2C)
- DNAAF19 (dynein axonemal assembly factor 19)
- ACMSD (aminocarboxymuconate semialdehyde decarboxylase)
- UGT1A1 (UDP glucuronosyltransferase family 1 member A1)
- ADGRV1 (adhesion G protein-coupled receptor V1)
- BNIP2 (BCL2 interacting protein 2)
- AMN (amnion associated transmembrane protein)
- CLIC6 (CLIC family member 6)
- TMEM132C (transmembrane protein 132C)
- ISG20 (interferon stimulated exonuclease gene 20)
- KRT31 (keratin 31)
- CLPTM1L (CLPTM1 like)
- PPP3R2 (protein phosphatase 3 regulatory subunit B, beta)
- IQCK (IQ motif containing K)
- PCDHB3 (protocadherin beta 3)
- RPGR (retinitis pigmentosa GTPase regulator)
- TH (tyrosine hydroxylase)
- TMPRSS3 (transmembrane serine protease 3)
- DCSTAMP (dendrocyte expressed seven transmembrane protein)
- TWIST2 (twist family bHLH transcription factor 2)
- LSS (lanosterol synthase)
- LCN8 (lipocalin 8)
- ISL2 (ISL LIM homeobox 2)
- ALDOC (aldolase, fructose-bisphosphate C)
- SLCO1B3 (solute carrier organic anion transporter family member 1B3)
- DDC (dopa decarboxylase)
- KLHL1 (kelch like family member 1)
- C8orf76 (chromosome 8 open reading frame 76)
- CYP2F1 (cytochrome P450 family 2 subfamily F member 1)
- PLB1 (phospholipase B1)
- PITX2 (paired like homeodomain 2)
- ALDH1A1 (aldehyde dehydrogenase 1 family member A1)
- PRPF40B (pre-mRNA processing factor 40B)
- RGR (retinal G protein coupled receptor)
- SLC6A3 (solute carrier family 6 member 3)
- FOXA1 (forkhead box A1)
- EN1 (engrailed homeobox 1)
- TUBB2A (tubulin beta 2A class IIa)
- LTBP1 (latent transforming growth factor beta binding protein 1)
- NUP155 (nucleoporin 155)
- BATF3 (basic leucine zipper ATF-like transcription factor 3)
- PLEKHA8 (pleckstrin homology domain containing A8)
- SURF6 (surfeit 6)
- NPAS3 (neuronal PAS domain protein 3)
- KCND3 (potassium voltage-gated channel subfamily D member 3)
- TDP1 (tyrosyl-DNA phosphodiesterase 1)
- OR52I2 (olfactory receptor family 52 subfamily I member 2)
- UBE3D (ubiquitin protein ligase E3D)
- GCH1 (GTP cyclohydrolase 1)
- DNHD1 (dynein heavy chain domain 1)
- VWCE (von Willebrand factor C and EGF domains)
- ARHGAP6 (Rho GTPase activating protein 6)
- CFAP251 (cilia and flagella associated protein 251)
- CABYR (calcium binding tyrosine phosphorylation regulated)
- ICAM4 (intercellular adhesion molecule 4 (Landsteiner-Wiener blood group))
- MBOAT1 (membrane bound glycerophospholipid O-acyltransferase 1)
- SPATS1 (spermatogenesis associated serine rich 1)
- CLU (clusterin)
- LETM2 (leucine zipper and EF-hand containing transmembrane protein 2)
- GHSR (growth hormone secretagogue receptor)
- CHRNA1 (cholinergic receptor nicotinic alpha 1 subunit)
- KLK10 (kallikrein related peptidase 10)
- VWDE (von Willebrand factor D and EGF domains)
- LRRC3B (leucine rich repeat containing 3B)
- NEDD9 (neural precursor cell expressed, developmentally down-regulated 9)

Low expression (119):
TNFAIP8, SYCP3, C4orf17, PCDHA13, AWAT1, MAGEB5, CIB1, SPTB, FOXA3, STPG3, COX18, GALNT4, TNFSF8, TMEM52, SENP1, MSH5, GLOD5, SHC4, SLURP1, C20orf173, ABCG8, IL5RA, NFAM1, TRPV2, HSCB,
C2orf81, COBLL1, PUS3, PRSS33, ADTRP, GPATCH2, ARL5B, CCT6B, DNAH14, SLC12A1, TFPI2, CBR4, CCDC169-SOHLH2, RMDN3, PCLAF, CACTIN, LIMK1, TTC9B, LCN6, SPEF2, SPATC1L, GMPPB, CA1, EPGN, TMEM215,
PTH, ATF1, RBMX, GRAP, TRIM42, SALL3, CHAC2, CCDC39, ZIC3, KRT6B, MYBPC1, PGAP3, C1QTNF3, OSBPL1A, CRTAM, RNF41, PDIA2, ERICH6, CFI, SLC35E4, PARD3B, IRF4, G2E3, ANKRD44, SLC2A9,
GCFC2, CYB5R2, SUN3, SLC51B, STK17B, ZAN, PLAC8L1, IFI44L, CYTH2, BSND, SRARP, RFTN2, CBFB, C1orf162, TGM6, BAZ1A, GIPR, KRT75, YBX2, VPS36, LMX1A, PRLHR, MCM6, ORMDL2, DYNLT2B,
MSL1, UBA1, EXPH5, ZDHHC1, SLC2A10, CDK6, SERINC4, C12orf71, ZNF226, C16orf46, MPP7, MEI1, EOMES, TBX15, POLL, CNPY1, RNF7, NETO2, IFNK
